Organism: Homo sapiens
Source: Human Phenotype Ontology gene annotations

Genes with this phenotype in their diseases (1):
- NGLY1 (N-glycanase 1): congenital disorder of deglycosylation 1 (OMIM:615273); Alacrimia-choreoathetosis-liver dysfunction syndrome (ORPHA:404454, frequent)

Phenotype: Decreased CSF albumin concentration
CSF albumin level is below the lower limit of normal.
Identifier: HP:0025458
Synonyms: Low CSF albumin
Parent terms: is a Abnormal CSF albumin concentration
